Organism: Homo sapiens
Source: Enrichr library GlyGen Glycosylated Proteins 2022
Set type: proteins carrying a glycan
Resource: https://www.glygen.org/

Genes (115):
- ADA2 (adenosine deaminase 2)
- ADAMDEC1 (ADAM like decysin 1)
- ADGRF5 (adhesion G protein-coupled receptor F5)
- ADGRG6 (adhesion G protein-coupled receptor G6)
- AFM (afamin)
- ANGPTL4 (angiopoietin like 4)
- APOB (apolipoprotein B)
- APOD (apolipoprotein D)
- APOF (apolipoprotein F)
- APOH (apolipoprotein H)
- ART4 (ADP-ribosyltransferase 4 (inactive) (Dombrock blood group))
- ATRN (attractin)
- B3GNT2 (UDP-GlcNAc:betaGal beta-1,3-N-acetylglucosaminyltransferase 2)
- BTD (biotinidase)
- C1RL (complement C1r subcomponent like)
- C4BPB (complement component 4 binding protein beta)
- CACNA2D1 (calcium voltage-gated channel auxiliary subunit alpha2delta 1)
- CADM1 (cell adhesion molecule 1)
- CAT (catalase)
- CD109 (CD109 molecule)
- CD276 (CD276 molecule)
- CD44 (CD44 molecule (IN blood group))
- CD48 (CD48 molecule)
- CDHR2 (cadherin related family member 2)
- CFHR4 (complement factor H related 4)
- CFI (complement factor I)
- CHL1 (cell adhesion molecule L1 like)
- CNDP1 (carnosine dipeptidase 1)
- CNTN1 (contactin 1)
- CNTN3 (contactin 3)
- CPQ (carboxypeptidase Q)
- CTSD (cathepsin D)
- DPP4 (dipeptidyl peptidase 4)
- DSC2 (desmocollin 2)
- EGFR (epidermal growth factor receptor)
- ERAP2 (endoplasmic reticulum aminopeptidase 2)
- F11 (coagulation factor XI)
- F2 (coagulation factor II, thrombin)
- F8 (coagulation factor VIII)
- FAM20C (FAM20C golgi associated secretory pathway kinase)
- FAP (fibroblast activation protein alpha)
- FBN1 (fibrillin 1)
- FCGBP (Fc gamma binding protein)
- FETUB (fetuin B)
- FGFR1 (fibroblast growth factor receptor 1)
- GAPDH (glyceraldehyde-3-phosphate dehydrogenase)
- GGT1 (gamma-glutamyltransferase 1)
- GLDN (gliomedin)
- GOLM1 (golgi membrane protein 1)
- GP1BA (glycoprotein Ib platelet subunit alpha)
- HEG1 (heart development protein with EGF like domains 1)
- HGFAC (HGF activator)
- HOXB3 (homeobox B3)
- ICAM2 (intercellular adhesion molecule 2)
- IGDCC4 (immunoglobulin superfamily DCC subclass member 4)
- IGFBP3 (insulin like growth factor binding protein 3)
- IL1R2 (interleukin 1 receptor type 2)
- IL6ST (interleukin 6 cytokine family signal transducer)
- ITGA5 (integrin subunit alpha 5)
- ITIH2 (inter-alpha-trypsin inhibitor heavy chain 2)
- JUP (junction plakoglobin)
- KNG1 (kininogen 1)
- KRT9 (keratin 9)
- LAMA2 (laminin subunit alpha 2)
- LAMP1 (lysosome associated membrane protein 1)
- LAMP2 (lysosome associated membrane protein 2)
- LEPR (leptin receptor)
- LGALS3BP (galectin 3 binding protein)
- LRG1 (leucine rich alpha-2-glycoprotein 1)
- LRP1 (LDL receptor related protein 1)
- LYVE1 (lymphatic vessel endothelial hyaluronan receptor 1)
- MAN2A1 (mannosidase alpha class 2A member 1)
- MARCO (macrophage receptor with collagenous structure)
- MEGF8 (multiple EGF like domains 8)
- MERTK (MER proto-oncogene, tyrosine kinase)
- MET (MET proto-oncogene, receptor tyrosine kinase)
- MGAM (maltase-glucoamylase)
- MMRN1 (multimerin 1)
- MMRN2 (multimerin 2)
- MPO (myeloperoxidase)
- MRC1 (mannose receptor C-type 1)
- MSLN (mesothelin)
- NAGLU (N-acetyl-alpha-glucosaminidase)
- NAV2 (neuron navigator 2)
- NCAM2 (neural cell adhesion molecule 2)
- NRCAM (neuronal cell adhesion molecule)
- OLFM1 (olfactomedin 1)
- ORM1 (orosomucoid 1)
- OSMR (oncostatin M receptor)
- PCYOX1 (prenylcysteine oxidase 1)
- PECAM1 (platelet and endothelial cell adhesion molecule 1)
- PLTP (phospholipid transfer protein)
- PLXNB2 (plexin B2)
- PROCR (protein C receptor)
- PSAP (prosaposin)
- PTPRF (protein tyrosine phosphatase receptor type F)
- PTPRG (protein tyrosine phosphatase receptor type G)
- PXDN (peroxidasin)
- QSOX1 (quiescin sulfhydryl oxidase 1)
- RELN (reelin)
- RNASE1 (ribonuclease A family member 1, pancreatic)
- SEMA4D (semaphorin 4D)
- SEMA6A (semaphorin 6A)
- SERPINA10 (serpin family A member 10)
- SERPING1 (serpin family G member 1)
- SEZ6L2 (seizure related 6 homolog like 2)
- SLC3A2 (solute carrier family 3 member 2)
- SVEP1 (sushi, von Willebrand factor type A, EGF and pentraxin domain containing 1)
- TEK (TEK receptor tyrosine kinase)
- TGFBR2 (transforming growth factor beta receptor 2)
- THBS1 (thrombospondin 1)
- TNC (tenascin C)
- TXNDC15 (thioredoxin domain containing 15)
- VCAM1 (vascular cell adhesion molecule 1)
- VWF (von Willebrand factor)

Gene set: G56784JY
